# Leptin

Organism: Mus musculus
Source: miEAA, SM2miR mature

microRNAs (11):
mmu-let-7g-5p, mmu-miR-101b-3p, mmu-miR-103-3p, mmu-miR-142a-3p, mmu-miR-155-5p, mmu-miR-193a-3p, mmu-miR-223-3p, mmu-miR-31-5p, mmu-miR-378a-3p, mmu-miR-489-3p, mmu-miR-491-5p
